negative regulation of tumor necrosis factor superfamily cytokine production
Homo sapiens, Gene Ontology annotations

Any process that stops, prevents or reduces the frequency, rate or extent of tumor necrosis factor superfamily cytokine production.

Identifier: GO:1903556
Synonyms: down regulation of TNFSF cytokine production; down regulation of tumor necrosis factor superfamily cytokine production; down-regulation of TNFSF cytokine production; down-regulation of tumor necrosis factor superfamily cytokine production; downregulation of TNFSF cytokine production; downregulation of tumor necrosis factor superfamily cytokine production
Parent terms: is a negative regulation of cytokine production; is a regulation of tumor necrosis factor superfamily cytokine production
Regulates: negatively regulates tumor necrosis factor superfamily cytokine production
Child terms with annotated genes: negative regulation of tumor necrosis factor production (73); negative regulation of tumor necrosis factor (ligand) superfamily member 11 production (1)
Aspect: biological process
Evidence codes: IMP mutant phenotype

Genes annotated directly (1):
- CD274 (CD274 molecule): involved in, IMP PMID:24187568

Further genes annotated to more specific terms (74):
IL10, ELF4, LILRB4, NLRC3, IL37, MIR920, THBS1, CD33, TLR4, SIRPA, PTPN6, RAD21, TREM2, GPNMB, GHSR, IRAK3, LBP, MIR105-1, MC1R, MIR132, C5AR2, DICER1, VSIR, MIR140, BPI,
CACTIN, GAS6, MIR130A, LILRA4, MIR125B1, ARRB2, POMC, DEFB114, SLAMF1, SYT11, NFKBIL1, ILRUN, RARA, ADIPOQ, IL27RA, MIR98, NR1H4, CD24, AKAP8, MIR708, MIR185, TLR6, ZC3H12A, HAVCR2, LILRB1,
GSTP1, MIR195, ARG2, IGF1, ORM1, LGALS9, PTPN22, TNFAIP3, IL4, CLEC4A, GHRL, SELENOS, MIR181A2, CX3CL1, MIR488, MIR149, TSPO, FXR1, MIR101-1, ERRFI1, CIDEA, MIR204, CHRNA7, LTF
